GO term: negative regulation of neutrophil differentiation
Species: Mus musculus
Database: Gene Ontology annotations
Description: Any process that stops, prevents, or reduces the frequency, rate or extent of neutrophil differentiation.
Identifier: GO:0045659
Synonyms: down regulation of neutrophil differentiation; down-regulation of neutrophil differentiation; downregulation of neutrophil differentiation
Parent terms: is a negative regulation of granulocyte differentiation; is a regulation of neutrophil differentiation
Regulates: negatively regulates neutrophil differentiation
Aspect: biological process
Evidence codes: IBA biological aspect of ancestor; IMP mutant phenotype

Genes annotated directly (2):
- Inpp5d (inositol polyphosphate-5-phosphatase D): acts upstream of or within, IMP PMID:9620849 | involved in, IBA
- Trib1 (tribbles pseudokinase 1): involved in, IMP PMID:23515163
